# CDK9 (cyclin dependent kinase 9)

Organism: Homo sapiens
Source: KEA3, GTEx.coexp library
Content: genes co-expressed with the kinase across GTEx samples

Co-expressed genes (300):
AAAS, ABCD4, ACD, AFG3L1P, AGAP6, AGO3, AHSA2P, AKAP8L, ALMS1P1, AMT, ANAPC2, ANKRD10, ANKS3, APBB3, ARFGAP1, ARGLU1, ARHGAP33, ARMCX4, ATG4B, ATN1, ATXN2, BBS1, BRAT1, BRF1, BSDC1,
C20orf96, CAPN10, CAPRIN2, CCDC191, CCDC57, CCDC66, CCNL2, CCS, CDAN1, CDK20, CDK5RAP3, CDRT4, CELF6, CENATAC, CENPT, CEP126, CEP164, CEP290, CEP95, CFAP410, CFAP91, CHD3, CHKB, CIC, CIRBP,
CLASRP, CLCN6, CLK1, CLK2, COPS7B, COQ8B, CPSF6, CPSF7, CREBZF, CROCC, CROCCP3, DDX17, DDX39B, DDX5, DDX51, DENND6B, DGKE, DIO3OS, DMAP1, DMTF1, DPH7, DTX3, DXO, EDC4, EFHC1,
EME2, EOLA1-DT, EOLA2-DT, ERCC3, EXD3, EXOSC10, EXTL3-AS1, EZH1, FAM153B, FAM193B, FXYD6, GATAD1, GATD1, GFOD3P, GIGYF1, GPR173, GPRASP1, GSTM2, GTF3C5, HAUS5, HDAC6, HNRNPDL, IDUA, IFFO1, IFT172,
ING5, INPP5E, INTS11, INTS3, INTS6L, INTU, KAT2A, KCNQ1OT1, KCTD7, KHDC4, KLF3-AS1, L3MBTL1, LAS1L, LEMD2, LENG8, LINC01089, LINC02102, LMBR1L, LUC7L, LUC7L3, LZTR1, MALAT1, MAN2C1, MAP3K12, MATCAP1,
MDK, MED12, MEG3, MELTF-AS1, METTL3, MRNIP, MTA1, MXD4, MYO15B, MZF1, N4BP2L1, NAALAD2, NAT9, NCKAP5L, NEIL1, NFATC4, NINL, NISCH, NKTR, NLGN2, NME3, NPDC1, NPEPL1, NPHP3, NRBP2,
NTN5, NUMA1, NUMBL, OSGEP, P4HTM, PABPN1, PAN2, PARP6, PAXBP1, PCED1A, PHC1, PHF1, PI4KAP2, PI4KB, PIDD1, PILRB, PITPNM2, PLXNA3, PNISR, PNN, POFUT2, POGZ, PPOX, PRKRIP1, PRPF3,
PRR3, PSMA3-AS1, PTPN23, PTPRS, PWWP3A, QTRT1, RABL2A, RABL2B, RBCK1, RBM10, RBM39, RBM5, RBM6, RHOT2, RIC3, RING1, RNASEH2C, ROBO3, RRP7BP, RTEL1, RTL5, RUSF1, RXRB, SAFB2, SCNN1D,
SEC31B, SEPTIN7P2, SF1, SFSWAP, SH2B1, SIN3B, SLC25A27, SLC26A11, SLC27A1, SMG6, SMPD4, SNRNP70, SOX12, SPACA6, SPEF2, SRRM1, SRRM2, SRSF11, SRSF5, STARD3, STK11IP, STK36, STRADA, STX16, SUPT7L,
SYNGAP1, SYTL4, SZT2, TAF1C, TAOK2, TCF25, TDRP, THOC1, TIA1, TMEM175, TMEM259, TMEM8B, TNRC6A, TRA2A, TRIB2, TRMT2A, TRO, TSC1, TSC2, TSPYL2, TTC14, TTC28-AS1, TTC8, TTLL3, TUBGCP6,
TUG1, UNK, USP20, VPS28, WBP1, WDR19, WDR27, WDR6, WDR73, WSB1, YJU2B, ZBED8, ZBTB46, ZDHHC8, ZFP28, ZFYVE27, ZMAT1, ZMIZ2, ZMYM3, ZNF133, ZNF135, ZNF177, ZNF226, ZNF23, ZNF248,
ZNF251, ZNF334, ZNF37BP, ZNF471, ZNF483, ZNF512, ZNF514, ZNF517, ZNF529, ZNF540, ZNF559, ZNF580, ZNF638, ZNF692, ZNF76, ZNF767P, ZNF783, ZNF793, ZNF83, ZNF841, ZNF875, ZRANB2, ZSCAN18, ZSCAN26, ZSWIM8
